Organism: Schizosaccharomyces pombe
Source: PomBase single-locus phenotype annotations (part 1 of 3)

Genes whose perturbation gives this phenotype (1198):
- oga1: oga1delta (deletion, cell growth assay) PMID:34984977
- dri1: dri1delta (deletion, cell viability assay) PMID:34984977
- alg9: alg9delta (deletion, cell growth assay) PMID:37787768
- SPOM_SPAPB2C8.01: pfl10delta (deletion, cell growth assay) PMID:37787768
- mpa1: mpa1delta (deletion, cell growth assay) PMID:37787768
- mtd1 (methylenetetrahydrofolate reductase): mtd1delta (deletion, cell growth assay) PMID:37787768
- cqd1: cqd1delta (deletion, cell viability assay) PMID:34984977
- bun107: bun107delta (deletion, cell growth assay) PMID:37787768
- spf38 (U5 snRNP complex subunit Spf38): spf38delta (deletion, cell growth assay) PMID:37787768
- get4: get4delta (deletion, cell growth assay) PMID:37787768
- wis2: wis2delta (deletion, cell growth assay) PMID:37787768
- fra3: fra3delta (deletion, cell growth assay) PMID:37787768
- yox1: yox1delta (deletion, cell growth assay) PMID:37787768
- adh8: adh8delta (deletion, cell growth assay) PMID:37787768
- bud20: bud20delta (deletion, cell growth assay) PMID:37787768
- clr2: clr2delta (deletion, cell growth assay) PMID:37787768
- alg5: alg5delta (deletion, cell growth assay) PMID:37787768
- chp2: chp2delta (deletion, cell growth assay) PMID:37787768
- SPOM_SPAC11D3.06: SPAC11D3.06delta (deletion, cell growth assay) PMID:37787768
- rdi1: rdi1delta (deletion, cell growth assay) PMID:37787768
- tip1: tip1delta (deletion, cell growth assay) PMID:37787768
- rdh54: rdh54delta (deletion, cell growth assay) PMID:37787768
- mug166 (protein mug166): mug166delta (deletion, cell growth assay) PMID:37787768
- php5: php5delta (deletion, cell growth assay) PMID:34984977; php5delta (deletion, cell growth assay) PMID:37787768
- pcc1: pcc1delta (deletion, cell growth assay) PMID:37787768
- SPOM_SPAC7D4.12C: SPAC7D4.12cdelta (deletion, cell growth assay) PMID:37787768
- sxa1: sxa1delta (deletion, cell growth assay) PMID:37787768
- spo13: spo13delta (deletion, cell growth assay) PMID:37787768
- mus7: mus7delta (deletion, cell growth assay) PMID:37787768
- cox4: cox4delta (deletion, cell growth assay) PMID:37787768
- ssn6: ssn6delta (deletion, cell growth assay) PMID:37787768
- lig4: lig4delta (deletion, cell growth assay) PMID:37787768
- pfl5: pfl5delta (deletion, cell growth assay) PMID:37787768
- pof8 (LARP7 family RNA-binding protein Pof8/Lar7): pof8delta (deletion, cell growth assay) PMID:37787768
- SPOM_SPBPB10D8.01: SPBPB10D8.01delta (deletion, cell growth assay) PMID:37787768
- nup61: nup61delta (deletion, cell growth assay) PMID:37787768
- SPOM_SPBC19C7.04C: gsr1delta (deletion, cell growth assay) PMID:37787768
- ctf1: ctf1delta (deletion, cell growth assay) PMID:37787768
- atg24: atg24delta (deletion, cell growth assay) PMID:37787768
- SPOM_SPACUNK4.20: SPACUNK4.20delta (deletion, cell growth assay) PMID:37787768
- zrt1: zrt1delta (deletion, cell growth assay) PMID:37787768
- pet2: pet2delta (deletion, cell growth assay) PMID:37787768
- cyt1: cyt1delta (deletion, cell growth assay) PMID:37787768
- ips1 (GIDA family tRNA uridine 5-carboxymethylaminomethyl modification enzyme): ips1delta (deletion, cell growth assay) PMID:37787768
- aph1: aph1delta (deletion, cell growth assay) PMID:37787768
- trm734: trm734delta (deletion, cell growth assay) PMID:37787768
- gyp3: gyp3delta (deletion, cell viability assay) PMID:34984977; gyp3delta (deletion, cell growth assay) PMID:37787768
- SPOM_SPAC1834.13: SPAC1834.13delta (deletion, cell growth assay) PMID:37787768
- msh1: msh1delta (deletion, cell growth assay) PMID:37787768
- rhp7: rhp7delta (deletion, cell growth assay) PMID:37787768
- atg6: atg6delta (deletion, cell growth assay) PMID:37787768
- dmc1: dmc1delta (deletion, cell growth assay) PMID:37787768
- set3: set3delta (deletion, cell growth assay) PMID:37787768
- rps1502: rps1502delta (deletion, cell growth assay) PMID:34984977; rps1502delta (deletion, cell viability assay) PMID:34984977; rps1502delta (deletion, cell growth assay) PMID:37787768
- SPOM_SPBC1289.14: SPBC1289.14delta (deletion, cell growth assay) PMID:37787768
- pex14: pex14delta (deletion, cell growth assay) PMID:37787768
- wdr44: wdr44delta (deletion, cell growth assay) PMID:37787768
- pom152: pom152delta (deletion, cell growth assay) PMID:37787768
- ngg1: ngg1delta (deletion, cell growth assay) PMID:37787768
- oma1: oma1delta (deletion, cell growth assay) PMID:37787768
- qtr1: qtr1delta (deletion, cell growth assay) PMID:37787768
- maa1: maa1delta (deletion, cell growth assay) PMID:37787768
- ura5: ura5delta (deletion, cell growth assay) PMID:37787768
- aps1: aps1delta (deletion, cell growth assay) PMID:37787768
- SPOM_SPAC22F8.03C: SPAC22F8.03cdelta (deletion, cell growth assay) PMID:37787768
- rex1: rex1delta (deletion, cell growth assay) PMID:37787768
- SPOM_SPNCRNA.335 (ncRNA): SPNCRNA.335+ (wild_type, Overexpression, cell growth assay) PMID:34984977
- scs7: scs7delta (deletion, cell growth assay) PMID:37787768
- pob3: pob3delta (deletion, cell growth assay) PMID:37787768
- vps60: vps60delta (deletion, cell growth assay) PMID:37787768
- rcn1: rcn1delta (deletion, cell growth assay) PMID:37787768
- SPOM_SPBC8E4.05C: SPBC8E4.05cdelta (deletion, cell growth assay) PMID:37787768
- chr4: chr4delta (deletion, cell growth assay) PMID:37787768
- dop1: dop1delta (deletion, cell growth assay) PMID:37787768
- ade7: ade7delta (deletion, cell growth assay) PMID:37787768
- SPOM_SPBC16A3.02C: SPBC16A3.02cdelta (deletion, cell growth assay) PMID:37787768
- hit1 (HIT zinc finger domain-containing protein): hit1delta (deletion, cell growth assay) PMID:37787768
- SPOM_SPAC17A2.07C: SPAC17A2.07cdelta (deletion, cell growth assay) PMID:37787768
- pdc1 (protein pdc1): pdc1delta (deletion, cell growth assay) PMID:37787768
- alx1: alx1delta (deletion, cell growth assay) PMID:37787768
- rud3: rud3delta (deletion, cell growth assay) PMID:37787768
- new20: new20delta (deletion, cell growth assay) PMID:37787768
- vsl1: vsl1delta (deletion, cell growth assay) PMID:37787768
- spe2: spe2delta (deletion, cell growth assay) PMID:37787768
- snz1: snz1delta (deletion, cell growth assay) PMID:37787768
- eca39: eca39delta (deletion, cell growth assay) PMID:37787768
- rpl2801: rpl2801delta (deletion, cell growth assay) PMID:37787768
- ypa1: ypa1delta (deletion, cell growth assay) PMID:37787768
- are2: are2delta (deletion, cell growth assay) PMID:37787768
- fab1: fab1delta (deletion, cell growth assay) PMID:37787768
- pds5: pds5delta (deletion, cell growth assay) PMID:37787768
- tif308 (translation initiation factor eIF3h (p40)): tif308delta (deletion, cell viability assay) PMID:34984977
- bbc1: bbc1delta (deletion, cell growth assay) PMID:37787768
- ght8: ght8delta (deletion, cell growth assay) PMID:37787768
- ogm1: ogm1delta (deletion, cell growth assay) PMID:37787768
- rhp14: rhp14delta (deletion, cell growth assay) PMID:37787768
- did4: did4delta (deletion, cell growth assay) PMID:37787768
- SPOM_SPAC9.11: SPAC9.11delta (deletion, cell growth assay) PMID:37787768
- rps401: rps401delta (deletion, cell growth assay) PMID:37787768
- hpz1: hpz1delta (deletion, cell growth assay) PMID:37787768
- brl2: brl2delta (deletion, cell growth assay) PMID:37787768
- SPOM_SPAC607.02C: SPAC607.02cdelta (deletion, cell growth assay) PMID:37787768
- dip1: dip1delta (deletion, cell growth assay) PMID:37787768
- gls2: gls2delta (deletion, cell growth assay) PMID:37787768
- oct1: oct1delta (deletion, cell growth assay) PMID:37787768
- lys2: lys2delta (deletion, cell growth assay) PMID:37787768
- isu1: isu1delta (deletion, cell growth assay) PMID:37787768
- ndi1: ndi1delta (deletion, cell growth assay) PMID:37787768
- uri1: uri1delta (deletion, cell growth assay) PMID:37787768
- SPOM_SPBC12D12.05C: SPBC12D12.05cdelta (deletion, cell growth assay) PMID:37787768
- mmp1: mmp1delta (deletion, cell growth assay) PMID:37787768
- chp1: chp1delta (deletion, cell growth assay) PMID:37787768
- sfp1: sfp1delta (deletion, cell growth assay) PMID:37787768
- pan2: pan2delta (deletion, cell growth assay) PMID:37787768
- rsv2: rsv2delta (deletion, cell growth assay) PMID:37787768
- sec65: sec65delta (deletion, cell growth assay) PMID:37787768
- tsr401: tsr401delta (deletion, cell growth assay) PMID:37787768
- pre6: pre6delta (deletion, cell growth assay) PMID:37787768
- pyp1: pyp1delta (deletion, cell viability assay) PMID:34984977
- rbd4: rbd4delta (deletion, cell growth assay) PMID:37787768
- apl5: apl5delta (deletion, cell growth assay) PMID:37787768
- mpg2: mpg2delta (deletion, cell growth assay) PMID:37787768
- bch1: bch1delta (deletion, cell growth assay) PMID:37787768
- sib3: sib3delta (deletion, cell growth assay) PMID:37787768
- meu22: meu22delta (deletion, cell growth assay) PMID:37787768
- dsc4: dsc4delta (deletion, cell growth assay) PMID:37787768
- pcf2: pcf2delta (deletion, cell growth assay) PMID:37787768
- rpl3202: rpl3202delta (deletion, cell growth assay) PMID:37787768
- gda1: gda1delta (deletion, cell growth assay) PMID:37787768
- tif310: tif310delta (deletion, cell growth assay) PMID:34984977; tif310delta (deletion, cell viability assay) PMID:34984977
- SPOM_SPAC16A10.03C: SPAC16A10.03cdelta (deletion, cell growth assay) PMID:37787768
- nbs1 (Mre11 complex BRCT domain subunit Nbs1): nbs1delta (deletion, cell growth assay) PMID:37787768
- pro2: pro2delta (deletion, cell growth assay) PMID:37787768
- gor2: gor2delta (deletion, cell growth assay) PMID:37787768
- ppk15: ppk15delta (deletion, cell growth assay) PMID:37787768
- SPOM_SPAC186.07C (hydroxyacid dehydrogenase): SPAC186.07cdelta (deletion, cell growth assay) PMID:37787768
- fhl1: fhl1delta (deletion, cell growth assay) PMID:37787768
- sno1: sno1delta (deletion, cell growth assay) PMID:37787768
- pil2: pil2delta (deletion, cell growth assay) PMID:37787768
- ssp2: ssp2delta (deletion, cell growth assay) PMID:37787768
- gbs1: gbs1delta (deletion, cell growth assay) PMID:37787768
- ubx2: ubx2delta (deletion, cell growth assay) PMID:37787768
- pha2: pha2delta (deletion, cell growth assay) PMID:37787768
- duo1: duo1delta (deletion, cell growth assay) PMID:37787768
- sei1: sei1delta (deletion, cell growth assay) PMID:37787768
- gid8 (ubiquitin ligase complex subunit protein): gid8delta (deletion, cell growth assay) PMID:37787768
- spn2: spn2delta (deletion, cell growth assay) PMID:37787768
- pfd6: pfd6delta (deletion, cell growth assay) PMID:37787768
- sdh1: sdh1delta (deletion, cell viability assay) PMID:34984977
- win1: win1delta (deletion, cell growth assay) PMID:37787768
- hip3: hip3delta (deletion, cell growth assay) PMID:37787768
- pex3: pex3delta (deletion, cell growth assay) PMID:37787768
- ppa1: ppa1delta (deletion, cell growth assay) PMID:37787768
- mso1: mso1delta (deletion, cell growth assay) PMID:37787768
- lys1: lys1delta (deletion, cell growth assay) PMID:37787768
- atg5: atg5delta (deletion, cell growth assay) PMID:37787768
- SPOM_SPAC926.02: SPAC926.02delta (deletion, cell growth assay) PMID:37787768
- ggg1: ggg1delta (deletion, cell growth assay) PMID:37787768
- SPOM_SPAC22A12.17C (dehydrogenase): SPAC22A12.17cdelta (deletion, cell growth assay) PMID:37787768
- rpl1702: rpl1702delta (deletion, cell growth assay) PMID:37787768
- gpt1: gpt1delta (deletion, cell growth assay) PMID:37787768
- rog1 (lipase): rog1delta (deletion, cell growth assay) PMID:37787768
- csi1: csi1delta (deletion, cell growth assay) PMID:37787768
- rga7: rga7delta (deletion, cell growth assay) PMID:37787768
- srp40: srp40delta (deletion, cell growth assay) PMID:37787768
- nrl1: nrl1delta (deletion, cell growth assay) PMID:37787768
- gga22: gga22delta (deletion, cell growth assay) PMID:37787768
- rps3001: rps3001delta (deletion, cell growth assay) PMID:37787768
- emp70: emp70delta (deletion, cell growth assay) PMID:37787768
- shk2: shk2delta (deletion, cell growth assay) PMID:37787768
- mto1: mto1delta (deletion, cell growth assay) PMID:37787768
- fap1: fap1delta (deletion, cell growth assay) PMID:37787768
- SPOM_SPCC306.11: SPCC306.11delta (deletion, cell growth assay) PMID:37787768
- lcf1: lcf1delta (deletion, cell growth assay) PMID:34984977; lcf1delta (deletion, cell viability assay) PMID:34984977
- ilv3: ilv3delta (deletion, cell growth assay) PMID:37787768
- SPOM_SPCP20C8.02C: SPCP20C8.02cdelta (deletion, cell growth assay) PMID:37787768
- pub3: pub3delta (deletion, cell growth assay) PMID:37787768
- ftp105: hid1delta (deletion, cell growth assay) PMID:37787768
- oss1: oss1delta (deletion, cell growth assay) PMID:37787768
- SPOM_SPBC713.07C: SPBC713.07cdelta (deletion, cell growth assay) PMID:37787768
- pmp3: pmp3delta (deletion, cell growth assay) PMID:37787768
- alg14: alg14delta (deletion, cell growth assay) PMID:37787768
- med20: med20delta (deletion, cell growth assay) PMID:37787768
- SPOM_SPCC594.02C: SPCC594.02cdelta (deletion, cell growth assay) PMID:37787768
- nus1: nus1delta (deletion, cell growth assay) PMID:37787768
- aah3: aah3delta (deletion, cell growth assay) PMID:37787768
- ace2: ace2delta (deletion, cell growth assay) PMID:37787768
- cmr2: cmr2delta (deletion, cell growth assay) PMID:34984977; cmr2delta (deletion, cell growth assay) PMID:37787768
- caa1: caa1delta (deletion, cell growth assay) PMID:37787768
- SPOM_SPCC622.14: SPCC622.14delta (deletion, cell growth assay) PMID:37787768
- tpp2 (tripeptidyl-peptidase II Tpp2): tpp2delta (deletion, cell growth assay) PMID:37787768
- lon1 (Lon protease): lon1delta (deletion, cell growth assay) PMID:37787768
- hua1: hua1delta (deletion, cell growth assay) PMID:37787768
- ltv1: ltv1delta (deletion, cell growth assay) PMID:37787768
- SPOM_SPBPB2B2.07C: SPBPB2B2.07cdelta (deletion, cell growth assay) PMID:37787768
- coq9: coq9delta (deletion, cell growth assay) PMID:37787768
- cms1: cms1delta (deletion, cell growth assay) PMID:37787768
- idh1: idh1delta (deletion, cell growth assay) PMID:37787768
- mug103: mug103delta (deletion, cell growth assay) PMID:37787768
- pom1: pom1delta (deletion, cell growth assay) PMID:37787768
- atp16: atp16delta (deletion, cell growth assay) PMID:37787768
- SPOM_SPAC9.08C: SPAC9.08cdelta (deletion, cell growth assay) PMID:37787768
- mhf2: mhf2delta (deletion, cell growth assay) PMID:37787768
- iwr1: iwr1delta (deletion, cell growth assay) PMID:37787768
- gmh5: gmh5delta (deletion, cell growth assay) PMID:37787768
- tra1: tra1delta (deletion, cell growth assay) PMID:37787768
- meu23: meu23delta (deletion, cell growth assay) PMID:37787768
- SPOM_SPAC513.02: SPAC513.02delta (deletion, cell growth assay) PMID:37787768
- fnp1: fnp1delta (deletion, cell growth assay) PMID:37787768
- SPOM_SPAC56E4.03: SPAC56E4.03delta (deletion, cell growth assay) PMID:37787768
- mre11: mre11delta (deletion, cell growth assay) PMID:37787768
- seh1: seh1delta (deletion, cell growth assay) PMID:37787768
- leu2: leu2delta (deletion, cell growth assay) PMID:37787768
- sgf29: sgf29delta (deletion, cell growth assay) PMID:37787768
- sor1: sor1delta (deletion, cell growth assay) PMID:37787768
- par2: par2delta (deletion, cell growth assay) PMID:37787768
- urm1: urm1delta (deletion, cell growth assay) PMID:37787768
- pib2: pib2delta (deletion, cell growth assay) PMID:37787768
- btf3: btf3delta (deletion, cell growth assay) PMID:37787768
- pku80: pku80delta (deletion, cell growth assay) PMID:37787768
- rer1: rer1delta (deletion, cell growth assay) PMID:37787768
- wsc1: wsc1delta (deletion, cell growth assay) PMID:37787768
- alp16: alp16delta (deletion, cell growth assay) PMID:37787768
- apq12 (nuclear membrane organization protein Apq12): apq12delta (deletion, cell growth assay) PMID:37787768
- hal3: hal3delta (deletion, cell growth assay) PMID:37787768
- lip2 (lipoate-protein ligase): lip2delta (deletion, cell growth assay) PMID:37787768
- SPOM_SPBC1A4.04 (uncharacterized protein): SPBC1A4.04delta (deletion, cell growth assay) PMID:37787768
- SPOM_SPAC694.04C: myg1delta (deletion, cell growth assay) PMID:37787768
- dpb4: dpb4delta (deletion, cell growth assay) PMID:37787768
- ric1: ric1delta (deletion, cell growth assay) PMID:37787768
- lem2: lem2delta (deletion, cell growth assay) PMID:37787768
- dph3: dph3delta (deletion, cell growth assay) PMID:37787768
- prw1: prw1delta (deletion, cell growth assay) PMID:37787768
- spc2: spc2delta (deletion, cell growth assay) PMID:37787768
- dml1: dml1delta (deletion, cell growth assay) PMID:37787768
- SPOM_SPAC644.13C: yip4delta (deletion, cell growth assay) PMID:37787768
- SPOM_SPAC1B3.08: SPAC1B3.08delta (deletion, cell growth assay) PMID:37787768
- ymr1: ymr1delta (deletion, cell growth assay) PMID:37787768
- new25: new25delta (deletion, cell growth assay) PMID:37787768
- lcp1: lcp1delta (deletion, cell growth assay) PMID:37787768
- sft2: sft2delta (deletion, cell growth assay) PMID:37787768
- SPOM_SPAC29B12.13: SPAC29B12.13delta (deletion, cell growth assay) PMID:37787768
- SPOM_SPBPJ4664.05: aig1delta (deletion, cell growth assay) PMID:37787768
- SPOM_SPCC1494.08C: SPCC1494.08cdelta (deletion, cell growth assay) PMID:34984977
- rhp42: rhp42delta (deletion, cell growth assay) PMID:37787768
- rpl1502: rpl1502delta (deletion, cell growth assay) PMID:37787768
- his1: his1delta (deletion, cell growth assay) PMID:37787768
- mce1: mce1delta (deletion, cell growth assay) PMID:37787768
- SPOM_SPAC750.08C: SPAC750.08cdelta (deletion, cell growth assay) PMID:37787768
- pet802: pet802delta (deletion, cell growth assay) PMID:37787768
- clr5: clr5delta (deletion, cell growth assay) PMID:37787768
- clp1: clp1delta (deletion, cell growth assay) PMID:37787768
- trm10: trm10delta (deletion, cell growth assay) PMID:37787768
- nhe1 (plasma membrane/prospore membrane sodium ion/proton antiporter Nhe1/Sod2): nhe1delta (deletion, cell growth assay) PMID:37787768
- SPOM_SPAC29A4.02C: SPAC29A4.02cdelta (deletion, cell growth assay) PMID:37787768
- pph3: pph3delta (deletion, cell growth assay) PMID:37787768
- tif213: tif213delta (deletion, cell growth assay) PMID:37787768
- SPOM_SPBC1861.05 (carbohydrate kinase): SPBC1861.05delta (deletion, cell growth assay) PMID:37787768
- fra2: fra2delta (deletion, cell growth assay) PMID:37787768
- elp6: elp6delta (deletion, cell growth assay) PMID:34984977; elp6delta (deletion, cell viability assay) PMID:34984977
- coa3: coa3delta (deletion, cell growth assay) PMID:37787768
- cho2 (phosphatidylethanolamine N-methyltransferase Cho2): cho2delta (deletion, cell growth assay) PMID:37787768
- SPOM_SPBC4.06: SPBC4.06delta (deletion, cell growth assay) PMID:37787768
- adg1: adg1delta (deletion, cell growth assay) PMID:37787768
- rpm2: rpm2delta (deletion, cell growth assay) PMID:37787768
- yip3 (Rab GTPase-binding protein): yip3delta (deletion, cell growth assay) PMID:37787768
- gid10 (Vid24 family protein): gid10delta (deletion, cell growth assay) PMID:37787768
- abc2 (ATP-binding cassette glutathione S-conjugate transporter Abc2): abc2delta (deletion, cell growth assay) PMID:37787768
- vps32: vps32delta (deletion, cell growth assay) PMID:37787768
- mei2: mei2delta (deletion, cell growth assay) PMID:37787768
- SPOM_SPAC5H10.10: SPAC5H10.10delta (deletion, cell growth assay) PMID:37787768
- mhf1: mhf1delta (deletion, cell growth assay) PMID:37787768
- cit1: cit1delta (deletion, cell growth assay) PMID:37787768
- SPOM_SPAP8A3.07C: aro3delta (deletion, cell growth assay) PMID:37787768
- swd1: swd1delta (deletion, cell growth assay) PMID:37787768
- rpl3801 (60S ribosomal protein eL38): rpl3801delta (deletion, cell growth assay) PMID:37787768
- hsp3101: hsp3101delta (deletion, cell growth assay) PMID:37787768
- SPOM_SPBC409.08: SPBC409.08delta (deletion, cell growth assay) PMID:37787768
- emc7: emc7delta (deletion, cell growth assay) PMID:37787768
- rpl501: rpl501delta (deletion, cell growth assay) PMID:37787768
- ubp8: ubp8delta (deletion, cell growth assay) PMID:37787768
- pka1: pka1delta (deletion, cell growth assay) PMID:34984977; pka1delta (deletion, cell viability assay) PMID:34984977; pka1delta (deletion, cell growth assay) PMID:37787768
- tps3: tps3delta (deletion, cell growth assay) PMID:37787768
- pdt1: pdt1delta (deletion, cell growth assay) PMID:37787768
- sus1: sus1delta (deletion, cell growth assay) PMID:37787768
- sen1: sen1delta (deletion, cell growth assay) PMID:37787768
- SPOM_SPAC12B10.01C: hul6delta (deletion, cell growth assay) PMID:37787768
- agn1: agn1delta (deletion, cell growth assay) PMID:37787768
- mrc1: mrc1delta (deletion, cell viability assay) PMID:34984977
- SPOM_SPBC18E5.10: SPBC18E5.10delta (deletion, cell growth assay) PMID:37787768
- ctp1: ctp1delta (deletion, cell growth assay) PMID:37787768
- aim22 (lipoate-protein ligase A): aim22delta (deletion, cell growth assay) PMID:37787768
- alg8: alg8delta (deletion, cell growth assay) PMID:37787768
- SPOM_SPNCRNA.189: SPNCRNA.189delta (deletion, cell viability assay) PMID:34984977
- rtf1: rtf1delta (deletion, cell growth assay) PMID:37787768
- nrm1: nrm1delta (deletion, cell growth assay) PMID:37787768
- imp1: imp1delta (deletion, cell growth assay) PMID:37787768
- rif1: rif1delta (deletion, cell growth assay) PMID:37787768
- SPOM_SPAC24B11.07C: SPAC24B11.07cdelta (deletion, cell growth assay) PMID:37787768
- cmp7: cmp7delta (deletion, cell growth assay) PMID:37787768
- ccp1: ccp1delta (deletion, cell growth assay) PMID:37787768
- rad16: rad16delta (deletion, cell growth assay) PMID:37787768
- pvg5: pvg5delta (deletion, cell growth assay) PMID:37787768
- acb1: acb1delta (deletion, cell growth assay) PMID:37787768
- SPOM_SPAC10F6.14C: SPAC10F6.14cdelta (deletion, cell growth assay) PMID:37787768
- ppk38: ppk38delta (deletion, cell growth assay) PMID:37787768
- fft1 (histone chaperone/ATP-dependent chromatin remodeller Fft1): fft1delta (deletion, cell growth assay) PMID:37787768
- ptl2: ptl2delta (deletion, cell growth assay) PMID:37787768
- nup124: nup124delta (deletion, cell growth assay) PMID:37787768
- atp17: atp17delta (deletion, cell growth assay) PMID:37787768
- rpl2402: rpl2402delta (deletion, cell growth assay) PMID:37787768
- fkh2: fkh2delta (deletion, cell growth assay) PMID:37787768
- puf6 (Puf family RNA-binding protein Puf6): puf6delta (deletion, cell growth assay) PMID:37787768
- hhp1: hhp1delta (deletion, cell growth assay) PMID:37787768
- ure7: ure7delta (deletion, cell growth assay) PMID:37787768
- SPOM_SPNCRNA.1154: SPNCRNA.1154+ (wild_type, Overexpression, cell growth assay) PMID:34984977
- rps101: rps101delta (deletion, cell growth assay) PMID:37787768
- meu18: meu18delta (deletion, cell growth assay) PMID:37787768
- cig2: cig2delta (deletion, cell growth assay) PMID:37787768
- leu1: leu1delta (deletion, cell growth assay) PMID:37787768
- vps17: vps17delta (deletion, cell growth assay) PMID:37787768
- ckb2: ckb2delta (deletion, cell growth assay) PMID:37787768
- clg1: clg1delta (deletion, cell growth assay) PMID:34984977; clg1delta (deletion, cell growth assay) PMID:37787768
- SPOM_SPAC7D4.13C (uncharacterized protein): SPAC7D4.13cdelta (deletion, cell growth assay) PMID:37787768
- grn1: grn1delta (deletion, cell growth assay) PMID:37787768
- rpl2702: rpl2702delta (deletion, cell growth assay) PMID:37787768
- gdh2: gdh2delta (deletion, cell growth assay) PMID:37787768
- SPOM_SPAC1834.10C: SPAC1834.10cdelta (deletion, cell growth assay) PMID:37787768
- SPOM_SPBP19A11.02C: SPBP19A11.02cdelta (deletion, cell growth assay) PMID:37787768
- rec14: rec14delta (deletion, cell growth assay) PMID:37787768
- mtf2: mtf2delta (deletion, cell growth assay) PMID:37787768
- wdr83: wdr83delta (deletion, cell growth assay) PMID:37787768
- SPOM_SPBC21.03C: SPBC21.03cdelta (deletion, cell growth assay) PMID:34984977
- apm3: apm3delta (deletion, cell growth assay) PMID:37787768
- SPOM_SPAC1B3.01C: SPAC1B3.01cdelta (deletion, cell growth assay) PMID:37787768
- whi2: whi2delta (deletion, cell growth assay) PMID:37787768
- hri2: hri2delta (deletion, cell growth assay) PMID:37787768
- SPOM_SPAC11D3.01C: SPAC11D3.01cdelta (deletion, cell growth assay) PMID:37787768
- myo1: myo1delta (deletion, cell growth assay) PMID:37787768
- SPOM_SPAC3C7.04: SPAC3C7.04delta (deletion, cell growth assay) PMID:37787768
- msh3: msh3delta (deletion, cell growth assay) PMID:37787768
- ubc12: ubc12delta (deletion, cell growth assay) PMID:37787768
- dnt1: dnt1delta (deletion, cell growth assay) PMID:37787768
- ppr7: ppr7delta (deletion, cell growth assay) PMID:37787768
- gsk3: gsk3delta (deletion, cell growth assay) PMID:34984977
- trm61: trm61delta (deletion, cell growth assay) PMID:37787768
- nur1: nur1delta (deletion, cell growth assay) PMID:37787768
- vid27: vid27delta (deletion, cell growth assay) PMID:37787768
- SPOM_SPBC725.03: SPBC725.03delta (deletion, cell growth assay) PMID:37787768
- pit1: pit1delta (deletion, cell growth assay) PMID:37787768
- atf1 (Atf-CREB family transcription factor Atf1): atf1delta (deletion, cell growth assay) PMID:37787768
- pre9 (proteasome core particle subunit alpha 3): pre9delta (deletion, cell growth assay) PMID:37787768
- SPOM_SPAC8E11.05C: laa2delta (deletion, cell growth assay) PMID:37787768
- SPOM_SPBC17A3.05C: SPBC17A3.05cdelta (deletion, cell growth assay) PMID:37787768
- plc1: plc1delta (deletion, cell growth assay) PMID:37787768
- mvp1: mvp1delta (deletion, cell growth assay) PMID:37787768
- rpl2401: rpl2401delta (deletion, cell growth assay) PMID:37787768
- gar2: gar2delta (deletion, cell growth assay) PMID:37787768
- sdh2: sdh2delta (deletion, cell viability assay) PMID:34984977
- fit1: fit1delta (deletion, cell growth assay) PMID:37787768
- vps35: vps35delta (deletion, cell growth assay) PMID:37787768
- rcd1: rcd1delta (deletion, cell growth assay) PMID:37787768
- med13: med13delta (deletion, cell growth assay) PMID:37787768
- erg5: erg5delta (deletion, cell growth assay) PMID:37787768
- apl6: apl6delta (deletion, cell growth assay) PMID:37787768
- rpp102: rpp102delta (deletion, cell growth assay) PMID:37787768
- sdj1: sdj1delta (deletion, cell growth assay) PMID:37787768
- gpd2: gpd2delta (deletion, cell growth assay) PMID:34984977; gpd2delta (deletion, cell growth assay) PMID:37787768
- mrpl1: mrpl1delta (deletion, cell growth assay) PMID:34984977; mrpl1delta (deletion, cell viability assay) PMID:34984977; mrpl1delta (deletion, cell growth assay) PMID:37787768
- ist1: ist1delta (deletion, cell growth assay) PMID:37787768
- fsh2: fsh2delta (deletion, cell growth assay) PMID:37787768
- mug177: mug177delta (deletion, cell growth assay) PMID:37787768
- adn2: adn2delta (deletion, cell growth assay) PMID:37787768
- bag102: bag102delta (deletion, cell growth assay) PMID:37787768
- SPOM_SPCC320.06: SPCC320.06delta (deletion, cell growth assay) PMID:37787768
- slm9: slm9delta (deletion, cell growth assay) PMID:37787768
- SPOM_SPAC683.02C: SPAC683.02cdelta (deletion, cell growth assay) PMID:34984977; SPAC683.02cdelta (deletion, cell growth assay) PMID:37787768
- SPOM_SPBC13E7.07: SPBC13E7.07delta (deletion, cell growth assay) PMID:37787768
- git1: git1delta (deletion, cell growth assay) PMID:37787768
- eft202: eft202delta (deletion, cell growth assay) PMID:37787768
- uge1: uge1delta (deletion, cell growth assay) PMID:37787768
- sty1: sty1delta (deletion, cell growth assay) PMID:9585505
- knh2: knh2delta (deletion, cell growth assay) PMID:37787768
- aru1: aru1delta (deletion, cell growth assay) PMID:37787768
- mid1: mid1delta (deletion, cell growth assay) PMID:37787768
- rps1701: rps1701delta (deletion, cell growth assay) PMID:37787768
- SPOM_SPNCRNA.383 (ncRNA): SPNCRNA.383+ (wild_type, Overexpression, cell growth assay) PMID:34984977
- cgs2: cgs2delta (deletion, cell growth assay) PMID:37787768
- mug62: mug62delta (deletion, cell growth assay) PMID:34984977
- cmk1: cmk1delta (deletion, cell growth assay) PMID:37787768
- rbm8 (RNA-binding protein): rbm8delta (deletion, cell growth assay) PMID:37787768
- vps41 (HOPS complex subunit Vps41): vps41delta (deletion, cell growth assay) PMID:37787768
- SPOM_SPCC70.08C (methyltransferase): SPCC70.08cdelta (deletion, cell growth assay) PMID:37787768
- mug5: mug5delta (deletion, cell growth assay) PMID:37787768
- rps1201 (40S ribosomal protein eS12): rps1201delta (deletion, cell growth assay) PMID:37787768
- ubc6: ubc6delta (deletion, cell growth assay) PMID:37787768
- rqh1: rqh1delta (deletion, cell growth assay) PMID:37787768
- SPOM_SPNCRNA.737: SPNCRNA.737+ (wild_type, Overexpression, cell growth assay) PMID:34984977
- uck2: uck2delta (deletion, cell growth assay) PMID:37787768
- chs2: chs2delta (deletion, cell growth assay) PMID:37787768
- sck2: sck2delta (deletion, cell growth assay) PMID:37787768
- reb1: reb1delta (deletion, cell growth assay) PMID:34984977; reb1delta (deletion, cell viability assay) PMID:34984977
- nce101: nce101delta (deletion, cell growth assay) PMID:37787768
- SPOM_SPCC965.09: SPCC965.09delta (deletion, cell growth assay) PMID:37787768
- hsp104: hsp104delta (deletion, cell growth assay) PMID:34984977

Phenotype: sensitive to diamide
A phenotype observed in the vegetative growth phase of the life cycle in which cells show increased sensitivity to N,N,N',N'-tetramethyldiazene-1,2-dicarboxamide, also known as diamide. Cells stop growing (and may die) at a concentration of diamide that allows wild type cells to grow.
Identifier: FYPO:0000799
Synonyms: hypersensitive to diamide; sensitive to diamide during vegetative growth; sensitive to N,N,N',N'-tetramethyldiazene-1,2-dicarboxamide
Parent terms: is a increased sensitivity to chemical during vegetative growth
